Disease: retinitis pigmentosa 68
Species: Homo sapiens
Database: GenCC gene-disease validity submissions
Identifier: MONDO:0014323

Genes (1):
- SLC7A14 (solute carrier family 7 member 14): limited (unknown, Labcorp Genetics (formerly Invitae)) PMID:24670872 PMID:30924391; limited (autosomal recessive, PanelApp Australia) PMID:24670872 PMID:30924391; strong (autosomal recessive, G2P) PMID:24670872

Shown not to apply (1):
- SLC7A14 : disputed evidence (autosomal recessive, ClinGen) PMID:24670872 PMID:30924391
